Organism: Nakaseomyces glabratus CBS 138
Source: Gene Ontology annotations
Aspect: biological process
Evidence codes: IEA electronic annotation

Genes annotated directly (1):
- CAGL0I10494g: acts upstream of or within, IEA

GO term: eisosome assembly
The aggregation, arrangement and bonding together of a set of components to form an eisosome, a cell part that is composed of the eisosome membrane and eisosome filaments. The eisosome membrane, also called the MCC domain, is a furrow-like plasma membrane sub-domain with associated integral transmembrane proteins. The eisosome filaments form a scaffolding lattice on the cytoplasmic face of the membrane.
Identifier: GO:0070941
Parent terms: is a cellular component assembly
